Organism: Drosophila melanogaster
Source: FlyBase phenotype annotations (phenotypic class, or the anatomical structure affected)

Genes whose perturbation gives this phenotype (30):
- pod-foot (pod foot): pod-foot<1> PMID:10648235
- bowl (brother of odd with entrails limited): bowl<2> (somatic clone) PMID:14573519
- Vang (Van Gogh): Vang<stbm-6> PMID:9463361
- fng (fringe): fng<13> (somatic clone) PMID:10357895
- fz (frizzled): fz<unspecified> PMID:10485852
- ti (tarsi irregular): ti<1>
- trh (trachealess): trh<10512> (somatic clone - Minute background) PMID:17187773
- fj (four-jointed): fj<hs.PB> PMID:11566858
- rn (rotund): rn<3> PMID:9654018
- hth (homothorax): hth<Meis1-P2> (ectopic, somatic clone) PMID:11520984
- Bar (Bar): Bar<M2> PMID:10648235; Bar<M2> PMID:15175252
- klu (klumpfuss): klu<212lR51C> PMID:9272953; klu<G410> PMID:9272953
- B-H2 (BarH2): B-H2<55> PMID:10648235
- pk (prickle): pk<sple-3> PMID:10485852; pk<pk-sple-13> PMID:10485852; pk<sple-1> PMID:10485852
- dsh (dishevelled): dsh<unspecified> PMID:10485852
- bab2 (bric a brac 2): bab2<Ar07> PMID:23825964
- N (Notch): N<nd-1> (ectopic) PMID:12648496
- frtz (fritz): frtz<unspecified> PMID:15654087
- tgo (tango): tgo<1> (somatic clone) PMID:10433921; tgo<5> (somatic clone) PMID:10433921
- Dipr (Distal into proximal): Dipr<1> PMID:6801435
- Ser (Serrate): Ser<RX106> PMID:10357942
- Delta (delta): Delta<bl1> PMID:11429287; Delta<vi3> PMID:17246393; Delta<FE32> PMID:11429287; 5 more
- ats (abnormal tarsi): ats<1>
- odd (odd skipped): odd<5> (somatic clone) PMID:14573519
- C15 (C15): C15<2> PMID:15680373; C15<3> PMID:15680373
- ss (spineless): ss<D115.7> PMID:9573046
- Med (Medea): Med<15> PMID:9502722; Med<11> PMID:9502722
- B-H1 (BarH1): B-H1<pdf> PMID:10648235
- Chi (Chip): Chi<e5.5> (somatic clone) PMID:15175252
- al (aristaless): al<ex> (somatic clone) PMID:9778507

Further genes annotated to more specific terms (6):
Poxn bab1 Ir56b kis sno ex

Phenotype: tarsal segment 4
Fourth most proximal tarsal segment of the adult leg.
Identifier: FBbt:00004651
Synonyms: fourth segment of the tarsus; fourth tarsal segment
Parent terms: is a tarsal segment
Child terms with annotated genes: prothoracic tarsal segment 4 (3); mesothoracic tarsal segment 4 (4); metathoracic tarsal segment 4 (4); prothoracic leg tarsal taste bristle 4s (1)
